# extracellular matrix-cell signaling

Organism: Canis lupus familiaris
Source: Gene Ontology annotations
Aspect: biological process
Evidence codes: IEA electronic annotation

Any process that mediates the transfer of information between the extracellular matrix and a cell.

Genes annotated directly (3):
- FER (FER tyrosine kinase): involved in, IEA
- FZD4 (frizzled class receptor 4): involved in, IEA
- LRP5 (LDL receptor related protein 5): involved in, IEA

Identifier: GO:0035426
Synonyms: cell-extracellular matrix signalling; extracellular matrix-cell signalling
Parent terms: is a cell communication; is a signaling
